Organism: Homo sapiens
Source: Probes & Drugs

Targets (6):
- CHRM1 (cholinergic receptor muscarinic 1): biochemical pActivity 6.76
- CHRM2 (cholinergic receptor muscarinic 2): biochemical pActivity 6.76
- CHRM3 (cholinergic receptor muscarinic 3): biochemical pActivity 6.76
- CHRM4 (cholinergic receptor muscarinic 4): biochemical pActivity 6.76
- CHRM5 (cholinergic receptor muscarinic 5): biochemical pActivity 6.76
- TMEM97 (transmembrane protein 97): antagonist; biochemical pActivity 7.2

Compound: SM 21
